# ZNF675 (zinc finger protein 675)

Organism: Homo sapiens
Source: ChEA3 tissue library, brain
Content: genes co-expressed with the factor in samples of this tissue

Co-expressed genes (300):
AC078899.4 OR8B9P CD300LB SLED1 SLFN12L LDHAL6CP TOGARAM2 HTN1 RDH16 OLA1P3 HTN3 AC006077.4 ZNF286A MB21D2 GADL1 SLC5A1 NIBAN3 ETNK1 ARHGAP15 CFAP69 ZC3H11D ANKRD20A19P PDE6A RP11-484L7.2 AEBP2
MCOLN3 PINLYP ACSM2B RP11-749H20.3 ACSM2A HELB C4BPB UBA6 TCF23 POTEC KLRD1 SERPINA10 TMEM212 TPH2 CYSLTR1 TIGD1 TCAF2 REXO1L1P SPATA6L LINC02898 KCNE4 RP11-455G16.1 RP11-307A17.2 AKR1B15 DELEC1
TECRL FMO5 TMEM182 SHPRH CPLANE1 CTCFL SLC22A25 RP11-490K7.4 BRAFP1 FCRL5 WDPCP RP1-76C18.1 PARP15 ZDHHC15 ADH4 CCDC122 NECTIN4 PTBP2 LRRC74B FOXL2NB ANKRD10 CCDC125 TIMCCP1 KYNU GLB1L3
GCSAML EYS TPRXL KLRG1 GTF2IP7 TOR1AIP2 LCLAT1 GNG5B NBEAL1 HTRA4 ABCC9 GALR1 CA5A ZNF969P NCOA3 TBC1D32 ASB3 KCNK6 KLF8 IYD RP4-635E18.9 ALPK1 FCAR WHAMMP3 DENND2C
FCRL3 KIR3DX1 TNFRSF9 AL023806.1 CCL28 ANKLE1 RP11-153M7.3 FRK PKD1L2 POTEH NOX5 RP11-15P13.1 MTPAP UGT1A1 PBOV1 TRAPPC3L WNK3 NLRP12 KLHL33 AC008072.1 ASTN2 MR1 ATP10B PPIP5K2 RP11-12A20.7
RASEF MYLK3 SFT2D2 ZNF66 RP5-1000K24.2 HMGB3P3 TMC2 DNA2 CA5B OPHN1 C5AR2 LECT2 UGT2B15 AMD1P4 ZNF382 RPAP2 FER1L5 NUTM2G SLC25A16 RP11-5A11.1 DYNAP FSIP2 SLC30A2 AP002962.1 FOXN2
ZNF471 MORC4 FAM117B EPPIN GFI1B ABCA9 ADGRF1 ADGRE2 MRPS6P2 FAM241A RP11-646I6.3 EIF4E RP11-10O17.1 SLC9A4 BAZ2B GBP4 DCLRE1C CYB5R5 NUGGC PATE4 TRA2A IKZF3 CYP7A1 GSTO2 SBNO1
MRPL42 GLIPR1L2 MIPOL1 ERVW-1 ZNF665 RP11-368M16.3 CENPC PSMB5 ZNF670-ZNF695 SULT1B1 LY9 RP11-460G11.2 SACK1F FRG1HP HYAL4 MMS22L DAAM1 GYG2P1 TMEM40 XRRA1 FNIP1 RNF125 OR7D2 ARL17B SLC30A7
CTD-2554C21.2 APOL4 FAM228B UGT1A7 ZNF891 EFCAB6 FAM221A ORC4 WTIP RBM6 TMPRSS11B TASL SPDYE9 TMEM236 VNN3P CASP10 ZNF562 LHFPL5 TMPRSS4 GGT6 SCART1 AC008565.1 CSPG4P12 CYSLTR2 SRSF10
LSM12 SHISA9 MLLT3 ABC7-42418200C9.1 SPDYE11 SPDYE15 ODF2L CSNK1A1 CORIN INTU ACOT11 CERS5 CCNC AL365202.1 ADAM32 TMEM105 ZBTB8B ACTR3C TRPM7 USHBP1 CABP4 ZNF286B ZNF793 STRN3 EFCAB3
CASP2 RGPD5 UGGT2 RAD52 MDM4 CCDC30 CXADR CLEC4M ABO RP11-15E18.5 B3GALNT2 TSPAN10 SH2D3A RP11-402K9.1 SRSF6 ZNF711 ASB4 CFLAR TMEM33 CCDC150 TNRC6B CRLF3 RP11-286N22.8 TET1 F2RL3
CCDC66 RP11-526A4.1 ZNF124 HNRNPA1P54 IQCF3 HNRNPH1 FBXO15 NOPCHAP1 PAN3 MEIOC ABHD12B RP11-1023L17.1 GSDMA NHSL1 LILRA2 FAM47E IGFL4 RP11-58E21.1 TMEM154 RNF217 ZNF493 C12orf60 PHC3 CLEC17A GSG1
